extracellular matrix (part 1 of 2)
Mus musculus, Gene Ontology annotations

A structure lying external to one or more cells, which provides structural support, biochemical or biomechanical cues for cells or tissues.

Identifier: GO:0031012
Synonyms: proteinaceous extracellular matrix
Parent terms: is a external encapsulating structure
Child terms with annotated genes: basement membrane (168); interstitial matrix (229); network-forming collagen trimer (9); specialized extracellular matrix (23); basement membrane/interstitial matrix interface (7)
Aspect: cellular component
Evidence codes: HDA high-throughput direct assay; IBA biological aspect of ancestor; IC inferred by curator; IDA direct assay; IEA electronic annotation; IMP mutant phenotype; IPI physical interaction; ISA sequence alignment; ISO sequence orthology; ISS sequence or structural similarity; NAS non-traceable author statement; TAS traceable author statement

Genes annotated directly (333):
- 2300002M23Rik: located in, IDA PMID:18757743
- Abi3bp: located in, IDA PMID:18757743
- Acan (aggrecan): located in, IDA PMID:14620382; IDA (part of tibia) PMID:16079159
- Adam10: located in, HDA (part of lung) PMID:22159717; HDA (part of islet of Langerhans) PMID:28071719
- Adam19: located in, HDA (part of lung) PMID:22159717
- Adamts1: is active in, IBA | located in, IDA PMID:12907688; IDA PMID:9593739; IEA; ISO
- Adamts10: is active in, IBA | located in, ISS; ISO
- Adamts17: located in, HDA (part of lung) PMID:22159717; ISS; ISO
- Adamts2: is active in, IBA | located in, IDA PMID:16556917; IEA
- Adamts4: is active in, IBA | located in, HDA (part of fibroblast) PMID:23658023
- Adamts7: is active in, IBA | located in, IDA PMID:15192113; IEA
- Adamts9: is active in, IBA | located in, ISO; IEA
- Adamtsl1: is active in, IBA | located in, HDA (part of colon) PMID:22159717; HDA (part of lung) PMID:22159717; HDA (part of islet of Langerhans) PMID:28071719
- Adamtsl2: is active in, IBA | located in, IDA PMID:17509843
- Adamtsl4: is active in, IBA | located in, IDA PMID:18757743
- Adamtsl5: is active in, IBA | located in, HDA (part of lung) PMID:22159717; IDA (part of rib cartilage) PMID:23010571; ISO
- Agrn: located in, HDA (part of lung) PMID:22159717; ISO; IEA
- Alpl: located in, IDA (part of bone) PMID:19874193
- Ambn (ameloblastin): located in, TAS PMID:9786327
- Ambp: located in, HDA (part of lung) PMID:22159717
- Amtn: located in, IMP PMID:16304441; ISO; IEA; ISS PMID:16787391
- Anxa1: located in, HDA (part of colon) PMID:22159717; HDA (part of lung) PMID:22159717; HDA (part of islet of Langerhans) PMID:28071719
- Anxa11: located in, HDA (part of colon) PMID:22159717; HDA (part of islet of Langerhans) PMID:28071719
- Anxa2: located in, HDA (part of colon) PMID:22159717; HDA (part of lung) PMID:22159717; HDA (part of islet of Langerhans) PMID:28071719
- Anxa3: located in, HDA (part of islet of Langerhans) PMID:28071719
- Anxa4 (annexin A4): located in, HDA (part of islet of Langerhans) PMID:28071719
- Anxa5: located in, HDA (part of lung) PMID:22159717; HDA (part of islet of Langerhans) PMID:28071719
- Anxa6: located in, HDA (part of colon) PMID:22159717; HDA (part of lung) PMID:22159717; HDA (part of islet of Langerhans) PMID:28071719
- Anxa7: located in, HDA (part of colon) PMID:22159717; HDA (part of islet of Langerhans) PMID:28071719
- Anxa9: located in, HDA (part of lung) PMID:22159717
- Apoe: located in, ISS; IEA; ISO
- Aspn: located in, IDA PMID:11152692; HDA (part of lung; part of colon) PMID:22159717; HDA (part of islet of Langerhans) PMID:28071719; ISS; 2 more
- Bcan: located in, IDA (adjacent to CNS neuron (sensu Vertebrata)) PMID:19141078
- Bgn: located in, IDA (part of cell of skeletal muscle; part of upper arm muscle) PMID:16810681; HDA (part of lung; part of colon) PMID:22159717; IDA PMID:23900597; HDA (part of islet of Langerhans) PMID:28071719
- Bmp1: located in, HDA (part of islet of Langerhans) PMID:28071719
- Bmper: is active in, IBA | located in, HDA (part of lung) PMID:22159717
- Ccbe1: is active in, IBA | located in, IEA; ISO PMID:21778431
- Ccdc80: located in, IDA PMID:18757743
- Ccn1: is active in, IBA | located in, HDA (part of fibroblast) PMID:23658023; IEA
- Ccn2: is active in, IBA | located in, IDA PMID:9184077; IEA
- Ccn3: is active in, IBA | located in, ISO; IEA
- Cela1: located in, HDA (part of islet of Langerhans) PMID:28071719
- Cela2a: located in, HDA (part of islet of Langerhans) PMID:28071719
- Cela3b: located in, HDA (part of islet of Langerhans) PMID:28071719
- Clec14a: located in, HDA (part of lung) PMID:22159717
- Clec3b: located in, TAS PMID:11604516
- Coch: is active in, IBA | located in, IDA (part of cochlea) PMID:11709536; IEA; ISO
- Col10a1: is active in, IBA | located in, NAS PMID:17876790; HDA (part of lung; part of colon) PMID:22159717; IDA (part of epiphyseal plate) PMID:22206015; HDA (part of islet of Langerhans) PMID:28071719; 2 more
- Col11a1: is active in, IBA | located in, IDA (part of left ventricle cardiac muscle) PMID:17029294; IDA (part of right ventricle cardiac muscle) PMID:17029294; IDA (part of heart valve) PMID:17029294; NAS PMID:17876790; 6 more
- Col11a2: is active in, IBA | located in, NAS PMID:17876790; HDA (part of islet of Langerhans) PMID:28071719
- Col12a1: located in, HDA (part of lung) PMID:22159717; HDA (part of fibroblast) PMID:23658023; HDA (part of islet of Langerhans) PMID:28071719; HDA (part of colon) PMID:22159717
- Col13a1: located in, HDA (part of colon) PMID:22159717
- Col14a1: located in, HDA (part of lung; part of colon) PMID:22159717; HDA (part of islet of Langerhans) PMID:28071719
- Col15a1: located in, HDA (part of lung; part of colon) PMID:22159717; HDA (part of islet of Langerhans) PMID:28071719
- Col16a1: located in, HDA (part of lung; part of colon) PMID:22159717; HDA (part of islet of Langerhans) PMID:28071719
- Col18a1: is active in, IBA | located in, HDA (part of lung; part of colon) PMID:22159717; HDA (part of islet of Langerhans) PMID:28071719
- Col1a1: is active in, IBA | located in, IDA PMID:10878613; IDA (part of left ventricle cardiac muscle) PMID:17029294; IDA (part of right ventricle cardiac muscle) PMID:17029294; IDA (part of heart valve) PMID:17029294; 12 more
- Col1a2: is active in, IBA | located in, HDA (part of lung; part of colon) PMID:22159717; HDA (part of fibroblast) PMID:23658023; HDA (part of islet of Langerhans) PMID:28071719; IDA (part of cornea stroma) PMID:34368841
- Col22a1: located in, HDA (part of islet of Langerhans) PMID:28071719
- Col23a1: is active in, IBA | located in, HDA (part of lung) PMID:22159717
- Col24a1: located in, HDA (part of colon) PMID:22159717; HDA (part of islet of Langerhans) PMID:28071719
- Col25a1: located in, HDA (part of lung) PMID:22159717
- Col26a1 (collagen, type XXVI, alpha 1): is active in, IBA | located in, IDA PMID:12221002
- Col27a1: is active in, IBA | located in, HDA (part of lung; part of colon) PMID:22159717; HDA (part of islet of Langerhans) PMID:28071719
- Col28a1: is active in, IBA | located in, HDA (part of colon) PMID:22159717; HDA (part of islet of Langerhans) PMID:28071719; HDA (part of lung) PMID:22159717
- Col2a1: is active in, IBA; IEA; ISO | located in, IDA (part of tibia) PMID:16079159; NAS PMID:17876790; IDA (part of inner ear) PMID:1879364; IDA PMID:21624478; 6 more
- Col3a1 (collagen, type III, alpha 1): is active in, IBA | located in, IDA PMID:10022501; IDA (part of lung) PMID:2209468; HDA (part of lung) PMID:22159717; HDA (part of fibroblast) PMID:23658023; 4 more
- Col4a1: is active in, IBA | located in, HDA (part of colon) PMID:22159717; HDA (part of fibroblast) PMID:23658023; HDA (part of islet of Langerhans) PMID:28071719
- Col4a2: is active in, IBA | located in, HDA (part of lung; part of colon) PMID:22159717; HDA (part of fibroblast) PMID:23658023; HDA (part of islet of Langerhans) PMID:28071719
- Col4a3: is active in, IBA | located in, HDA (part of islet of Langerhans) PMID:28071719
- Col4a4: is active in, IBA | located in, HDA (part of lung; part of colon) PMID:22159717; HDA (part of islet of Langerhans) PMID:28071719
- Col4a5: is active in, IBA | located in, HDA (part of lung) PMID:22159717; HDA (part of islet of Langerhans) PMID:28071719
- Col4a6: is active in, IBA | located in, HDA (part of colon) PMID:22159717; HDA (part of islet of Langerhans) PMID:28071719; IEA
- Col5a1: is active in, IBA | located in, IDA (part of left ventricle cardiac muscle) PMID:17029294; IDA (part of right ventricle cardiac muscle) PMID:17029294; IDA (part of heart valve) PMID:17029294; NAS PMID:17876790; 5 more
- Col5a2: is active in, IBA | located in, NAS PMID:17876790; HDA (part of lung; part of colon) PMID:22159717; HDA (part of fibroblast) PMID:23658023; HDA (part of islet of Langerhans) PMID:28071719
- Col6a1: is active in, IDA PMID:19248115; IMP PMID:20951202; IDA PMID:23300779; IBA | located in, IDA (part of cell of skeletal muscle; part of upper arm muscle) PMID:16810681; HDA (part of lung; part of colon) PMID:22159717; HDA (part of fibroblast) PMID:23658023; HDA (part of islet of Langerhans) PMID:28071719; 1 more
- Col6a2 (collagen, type VI, alpha 2): is active in, IBA | located in, IDA (part of cell of skeletal muscle; part of upper arm muscle) PMID:16810681; HDA (part of lung; part of colon) PMID:22159717; HDA (part of fibroblast) PMID:23658023; HDA (part of islet of Langerhans) PMID:28071719; 1 more
- Col6a3: located in, IDA (part of cell of skeletal muscle; part of upper arm muscle) PMID:16810681; IDA (part of embryo) PMID:8806434; HDA (part of islet of Langerhans) PMID:28071719; IEA; 1 more
- Col6a4: is active in, IDA PMID:26571399; IBA | located in, HDA (part of colon) PMID:22159717
- Col6a5: is active in, IBA | located in, HDA (part of lung; part of colon) PMID:22159717; IDA (part of skeletal muscle) PMID:24563484; HDA (part of islet of Langerhans) PMID:28071719
- Col6a6: is active in, IBA | located in, HDA (part of islet of Langerhans) PMID:28071719; ISO PMID:18400749
- Col7a1: located in, HDA (part of lung; part of colon) PMID:22159717; HDA (part of islet of Langerhans) PMID:28071719
- Col8a1 (collagen, type VIII, alpha 1): is active in, IBA | located in, HDA (part of islet of Langerhans) PMID:28071719
- Col9a2: is active in, IBA | located in, HDA (part of islet of Langerhans) PMID:28071719
- Col9a3: located in, HDA (part of colon) PMID:22159717
- Colec12: located in, HDA (part of lung) PMID:22159717
- Colq: located in, HDA (part of lung; part of colon) PMID:22159717
- Comp: is active in, IBA | located in, ISO; IEA
- Cpn2: located in, HDA (part of lung) PMID:22159717
- Cpz: located in, TAS PMID:11287206; ISS; IEA; ISO
- Crispld2: located in, IDA PMID:18757743
- Cspg4: located in, HDA (part of colon) PMID:22159717; HDA (part of lung) PMID:22159717
- Cst3: located in, HDA (part of islet of Langerhans) PMID:28071719
- Cstb: located in, HDA (part of islet of Langerhans) PMID:28071719
- Ctsb: located in, HDA (part of lung) PMID:22159717; HDA (part of islet of Langerhans) PMID:28071719
- Ctsc (cathepsin C): located in, HDA (part of islet of Langerhans) PMID:28071719
- Ctsd: located in, HDA (part of islet of Langerhans) PMID:28071719
- Ctsl: located in, HDA (part of islet of Langerhans) PMID:28071719
- Ctsz: located in, HDA (part of islet of Langerhans) PMID:28071719
- Dcn: located in, HDA (part of lung; part of colon) PMID:22159717; HDA (part of islet of Langerhans) PMID:28071719
- Dmbt1: is active in, IBA | located in, IDA (part of early embryonic cell (metazoa); part of inner cell mass) PMID:15452149; HDA (part of colon) PMID:22159717; IDA PMID:9247472; ISO; 1 more
- Dmp1: is active in, IBA | located in, IDA (part of dentin) PMID:19001636
- Dpt: located in, HDA (part of lung; part of colon) PMID:22159717
- Dspp: located in, IDA (part of dentin) PMID:19001636; IDA (part of dentin) PMID:22798071; ISO
- Ecm1: located in, HDA (part of lung; part of colon) PMID:22159717; HDA (part of islet of Langerhans) PMID:28071719
- Ecm2: is active in, IBA | located in, IDA PMID:18757743
- Efemp1: is active in, IBA | located in, HDA (part of lung; part of colon) PMID:22159717; HDA (part of islet of Langerhans) PMID:28071719; ISS; IEA; 1 more
- Efemp2: is active in, IBA | located in, TAS PMID:10982184; HDA (part of lung) PMID:22159717; ISO
- Egfl6: located in, IDA PMID:18757743
- Egfl7: located in, HDA (part of lung) PMID:22159717; HDA (part of islet of Langerhans) PMID:28071719
- Egflam: located in, IDA PMID:18757743
- Elane: located in, HDA (part of lung) PMID:22159717
- Eln: located in, HDA (part of lung; part of colon) PMID:22159717; HDA (part of islet of Langerhans) PMID:28071719; IEA
- Emid1: is active in, IBA | located in, IDA PMID:12221002; HDA (part of lung) PMID:22159717
- Emilin1: is active in, IBA | located in, IDA PMID:14701737; HDA (part of lung; part of colon) PMID:22159717; NAS PMID:22566882; HDA (part of fibroblast) PMID:23658023; 4 more
- Emilin2: is active in, IBA | located in, HDA (part of lung; part of colon) PMID:22159717; NAS PMID:22566882; HDA (part of fibroblast) PMID:23658023
- Enam: is active in, IBA | located in, IDA PMID:24603688
- Epyc: is active in, IDA (part of cartilage) PMID:19932218; IBA
- F13a1: located in, HDA (part of colon) PMID:22159717; HDA (part of lung) PMID:22159717; HDA (part of islet of Langerhans) PMID:28071719
- F2: is active in, IBA | located in, HDA (part of islet of Langerhans) PMID:28071719; ISO
- Fam20b: located in, HDA (part of islet of Langerhans) PMID:28071719
- Fbln1: is active in, IBA | located in, HDA (part of lung) PMID:22159717; IEA; ISO
- Fbln2: is active in, IBA | located in, HDA (part of lung; part of colon) PMID:22159717; HDA (part of fibroblast) PMID:23658023; HDA (part of islet of Langerhans) PMID:28071719
- Fbln5: is active in, IBA | located in, IDA PMID:15528465; HDA (part of lung; part of colon) PMID:22159717; HDA (part of islet of Langerhans) PMID:28071719; IEA; 1 more
- Fbln7: is active in, IBA | located in, IDA PMID:29730503
- Fbn1: is active in, IBA | located in, IDA (part of fibroblast) PMID:17099216; HDA (part of colon) PMID:22159717; HDA (part of fibroblast) PMID:23658023; IDA PMID:24039232; 3 more
- Fbn2: is active in, IBA | located in, HDA (part of fibroblast) PMID:23658023; HDA (part of islet of Langerhans) PMID:28071719
- Fcgbp: is active in, IBA | located in, IDA (part of intestine mucosa) PMID:19432394
- Fga: located in, HDA (part of lung; part of colon) PMID:22159717; HDA (part of islet of Langerhans) PMID:28071719
- Fgb: is active in, IBA | located in, HDA (part of lung; part of colon) PMID:22159717; HDA (part of islet of Langerhans) PMID:28071719
- Fgf1: located in, IDA PMID:15381701
- Fgg: is active in, IBA | located in, HDA (part of lung; part of colon) PMID:22159717; HDA (part of islet of Langerhans) PMID:28071719
- Fn1: is active in, ISO PMID:26571399 | located in, IDA (part of urinary system) PMID:11511678; TAS PMID:12153613; IDA PMID:15065125; IDA PMID:15728191; 11 more
- Fras1: is active in, IBA | located in, HDA (part of lung) PMID:22159717
- Frem1: is active in, IBA | located in, HDA (part of lung) PMID:22159717
- Frem2: is active in, IBA | located in, HDA (part of lung) PMID:22159717
- Gfod2: is active in, IBA | located in, IDA PMID:18757743
- Glg1: located in, IDA PMID:20530870
- Gpc1: is active in, IBA | located in, IDA PMID:20100867; IEA
- Gpc4: is active in, IBA | located in, HDA (part of islet of Langerhans) PMID:28071719; IEA
- Gpld1: located in, IDA (part of chondrocyte) PMID:15946906; IDA (part of skeleton) PMID:15946906
- Hapln1: located in, IDA PMID:14620382; HDA (part of colon) PMID:22159717
- Hapln2: located in, IDA PMID:11817897; IDA (part of node of Ranvier) PMID:20181608
- Hcfc1: located in, HDA (part of colon) PMID:22159717; HDA (part of islet of Langerhans) PMID:28071719
- Hmcn1: is active in, IBA | located in, HDA (part of lung) PMID:22159717; HDA (part of islet of Langerhans) PMID:28071719
- Hmcn2: located in, HDA (part of colon) PMID:22159717; HDA (part of islet of Langerhans) PMID:28071719
- Hpse: is active in, IBA | located in, TAS PMID:10395326
- Hrg: located in, HDA (part of islet of Langerhans) PMID:28071719
- Hsd17b12: located in, IDA PMID:18757743
- Hspg2: located in, IDA (part of epiblast cell) PMID:10579729; IDA PMID:15381701; IDA (part of cartilage) PMID:16407285; HDA (part of lung; part of colon) PMID:22159717; 4 more
- Htra1: is active in, IBA | located in, HDA (part of lung) PMID:22159717; ISO
- Igf2: located in, HDA (part of islet of Langerhans) PMID:28071719
- Igfbp6: located in, HDA (part of lung) PMID:22159717
- Igfbp7: located in, HDA (part of lung; part of colon) PMID:22159717; HDA (part of islet of Langerhans) PMID:28071719
- Ihh: located in, IDA PMID:11476578
- Il16: located in, HDA (part of lung) PMID:22159717
- Il1rl1: located in, IDA (part of rib) PMID:7883081
- Impg2: located in, TAS (part of pigmented retinal epithelium) PMID:15044457
- Ins1: located in, HDA (part of islet of Langerhans) PMID:28071719
- Ins2: located in, HDA (part of islet of Langerhans) PMID:28071719
- Insl5: located in, HDA (part of colon) PMID:22159717
- Itih1: located in, IDA PMID:17675295; HDA (part of colon) PMID:22159717; HDA (part of islet of Langerhans) PMID:28071719
- Itih2: located in, HDA (part of colon) PMID:22159717; HDA (part of lung) PMID:22159717
- Itih3: located in, HDA (part of colon) PMID:22159717
- Itih4: located in, HDA (part of lung) PMID:22159717; HDA (part of islet of Langerhans) PMID:28071719
- Itih5: located in, HDA (part of colon) PMID:22159717; HDA (part of lung) PMID:22159717
- Itln1 (intelectin 1 (galactofuranose binding)): located in, HDA (part of lung) PMID:22159717
- Kazald1: located in, IDA PMID:18757743; IEA
- Kng1: located in, HDA (part of islet of Langerhans) PMID:28071719
- Lama1: located in, IDA PMID:11984530; IDA PMID:14697343; IDA PMID:15065125; IDA (part of somite 08 dermomyotome) PMID:16554364; 8 more
- Lama2: located in, HDA (part of lung; part of colon) PMID:22159717; HDA (part of islet of Langerhans) PMID:28071719
- Lama3 (laminin, alpha 3): located in, HDA (part of lung; part of colon) PMID:22159717; HDA (part of islet of Langerhans) PMID:28071719; ISO; IEA
- Lama4: located in, HDA (part of lung; part of colon) PMID:22159717; HDA (part of islet of Langerhans) PMID:28071719
- Lama5: located in, IDA (part of somite 08 dermomyotome) PMID:16554364; IDA (part of somite 09 dermomyotome) PMID:16554364; IDA (part of somite 10 dermomyotome) PMID:16554364; IDA (part of somite 11 dermomyotome) PMID:16554364; 3 more
- Lamb1: located in, IDA (part of somite 08 dermomyotome) PMID:16554364; IDA (part of somite 09 dermomyotome) PMID:16554364; IDA (part of somite 10 dermomyotome) PMID:16554364; IDA (part of somite 11 dermomyotome) PMID:16554364; 4 more
- Lamb2: located in, HDA (part of lung; part of colon) PMID:22159717; HDA (part of islet of Langerhans) PMID:28071719
- Lamb3: located in, HDA (part of lung; part of colon) PMID:22159717
- Lamc1: located in, HDA (part of lung; part of colon) PMID:22159717; HDA (part of islet of Langerhans) PMID:28071719; ISO
- Lamc2: located in, HDA (part of lung) PMID:22159717
- Lgals1 (lectin, galactose binding, soluble 1): located in, HDA (part of islet of Langerhans) PMID:28071719
- Lgals3: is active in, IBA | located in, IDA (part of metatarsal bone) PMID:15800063; HDA (part of colon) PMID:22159717; HDA (part of lung) PMID:22159717; ISO
- Lgals4: located in, HDA (part of colon) PMID:22159717
- Lgals9: located in, HDA (part of islet of Langerhans) PMID:28071719
- Lgalsl: located in, HDA (part of islet of Langerhans) PMID:28071719
- Lman1: located in, HDA (part of islet of Langerhans) PMID:28071719
- Lox: is active in, IBA | located in, IDA PMID:18835815; HDA (part of lung) PMID:22159717; IDA PMID:25715398; IDA (part of submandibular gland) PMID:9382709; 2 more
- Loxl1: is active in, IBA | located in, IDA PMID:10022501; HDA (part of colon) PMID:22159717; HDA (part of lung) PMID:22159717; HDA (part of islet of Langerhans) PMID:28071719; 2 more
- Loxl2: is active in, IBA | located in, HDA (part of islet of Langerhans) PMID:28071719; IEA
- Ltbp1: is active in, IBA | located in, HDA (part of lung; part of colon) PMID:22159717; HDA (part of islet of Langerhans) PMID:28071719; IDA PMID:9008713; ISO; 1 more
- Ltbp2: is active in, IBA | located in, HDA (part of lung) PMID:22159717; HDA (part of islet of Langerhans) PMID:28071719
- Ltbp3: is active in, IBA | located in, ISO; ISA PMID:7730318
- Ltbp4: is active in, IBA | located in, IDA PMID:12208849; HDA (part of lung; part of colon) PMID:22159717; HDA (part of islet of Langerhans) PMID:28071719; ISS; 1 more
- Lum: located in, IDA PMID:12128073; HDA (part of lung; part of colon) PMID:22159717; HDA (part of islet of Langerhans) PMID:28071719; IEA
- Mamdc2: located in, IDA PMID:18757743
